# 3a,7b,12b-Trihydroxy-5b-cholanoic acid

Organism: Homo sapiens
Source: Harmonizome dataset HMDB Metabolites of Enzymes
Set type: metabolite
Association: protein-metabolite associations by manual literature curation
Measurement: association by literature curation

Genes (9):
ABCB11, ABCC3, FABP6, SLC10A1, SLC10A2, SLCO1A2, SLCO1B1, SLCO1B3, SLCO4A1

Link: http://www.hmdb.ca/metabolites/HMDB00390
